Organism: Homo sapiens
Source: GenCC gene-disease validity submissions

Genes (1):
- USP33 (ubiquitin specific peptidase 33): limited (autosomal dominant, PanelApp Australia) PMID:36928819

Disease: renal hypertension
Identifier: MONDO:0001105
